Gene set: Fluconazole
Species: Homo sapiens
Database: Enrichr library MAGMA Drugs and Diseases
Set type: genes mapped to variants associated with a trait
Resource: https://github.com/nybell/drugsets/tree/main/DATA/GENESETS

Genes (9):
- CYP51A1 (cytochrome P450 family 51 subfamily A member 1)
- TARDBP (TAR DNA binding protein)
- CYP1A2 (cytochrome P450 family 1 subfamily A member 2)
- ALB (albumin)
- CYP2C19 (cytochrome P450 family 2 subfamily C member 19)
- HSP90AA1 (heat shock protein 90 alpha family class A member 1)
- CYP2C9 (cytochrome P450 family 2 subfamily C member 9)
- CYP2D6 (cytochrome P450 family 2 subfamily D member 6 (gene/pseudogene))
- CYP3A4 (cytochrome P450 family 3 subfamily A member 4)
